# ZNF438 (zinc finger protein 438)

Organism: Homo sapiens
Source: ChEA3, ARCHS4 co-expression library
Content: the 300 genes whose expression follows the factor's most closely across public RNA-seq samples

Co-expressed genes (300):
TRABD2A, SCGB1C2, RGS18, PPBPP2, MAP3K7CL, NAT8B, TREML1, CXCR2P1, ACRBP, DAPP1, LY6G6F, DDX11L9, PF4V1, CLEC1B, SCGB1C1, DDAH2, DDX11L1, RGS10, CAVIN2, LIMS1, TMEM140, DDX11L10, RUFY1, MLH3, ENKUR,
SMIM5, PTCRA, DDX11L2, TUBB1, CFAP161, CABP5, CMTM5, BEND2, GRAP2, TUBA8, GSTA6P, FRMD3, KIF28P, NT5C3A, MAX, ALOX12, WHAMMP2, PTGS1, H2AC6, PPBP, GP1BA, PF4, LGALS12, MARCHF2, FERMT3,
ZNF185, NCOA4, AQP10, MIR1199, ELOVL7, GP9, PTPN18, PSTPIP2, OST4, SKAP2, CTSA, F8A1, SELP, SH3BGRL2, GGTA1P, RSU1, MFAP3L, GP6, MMD, PIP4P2, PTP4A2P2, DDX11L16, F13A1, SLFN14, GASK1A,
TMEM91, RRM2P3, FAXDC2, HACD4, GNG11, SNAP23, E2F6P4, PEAK1, TLR5, AKAP7, THEM5, SPX, PILRA, TMEM40, RPL37P2, PLEKHO1, MINDY1, CLEC12A, TSPAN33, PADI4, CD68, CETP, ESAM, TRIM40, GFI1B,
MPP1, WIPF1, GLYATL1P1, NT5M, NPL, RPL23AP7, AQP9, LSMEM1, HCK, PLEKHO2, SNN, RAB37, STX11, RGS6, LEPROT, OR7E157P, AGBL5, GMPR, MCEMP1, SMOX, NCF2, PRKAR2B, FCER1G, RAB31, NCBP2L,
KIRREL2, ARHGAP18, ITGA2B, PXT1, UBXN11, BMP6, VSTM1, PRKCD, KIF2A, BPIFB3, CPNE5, TRAPPC3L, SCFD2, CCR1, XK, SPDYC, GPR55, CA2, ARHGAP6, TRIM58, STK40, LYN, CLEC4E, P2RX1, IGSF6,
NLRC4, SIGLEC9, ARPC1B, C5AR1, ITGB3, PDZK1IP1, WBP2, MFSD1, CCDC175, STXBP2, TBXAS1, SH3BGRL, METTL21EP, PTAFR, ADGRE1, LILRB3, TAGLN2, RAB32, DYTN, NUMB, LAMTOR1, OAZ1, TLR4, CARD19, LILRB2,
SPI1, PLEK, OSCAR, OR2W3, TLR8, MFSD2B, CTSS, PLA2G12A, RAB27B, RNF11, LIMS3, ANO6, TRAPPC1, SMPD4P1, H3C10, PCGF5, TYROBP, EMC3, CDKN2D, DOK3, EFHC2, CD226, LY6G6E, EGF, LY6G6D,
SMIM3, EMILIN2, PTPRJ, TNFSF4, LILRA6, TRMT13, ZNF70, R3HDM4, HK3, LILRA5, NCF4, ADIPOR1, FGR, ASAH1, ABTB1, PLAAT1, IFI30, SUSD1, WHAMMP3, RIOK3, HEXIM2, SLC24A3, OSTF1, LDLRAP1, GPSM3,
FPR2, MBNL1, ARRB1, TRBV7-5, NFE2, CCDC92, TALDO1, LGALSL, HBQ1, MNDA, ZGLP1, GP1BB, FYB1, LRRC25, ANKDD1B, MXD1, SIGLEC5, PRUNE1, TM6SF1, ITGAX, SLC15A3, ABLIM3, DAB2, SIGLEC14, MTPN,
P2RY13, LARP1BP2, GRB14, APOBEC3A, VN1R110P, CLEC4D, TLN1, DOK2, CYTH4, OR6R1P, LRRC32, LY6G5C, PEAR1, ITGB2, BANK1, MCTP1, TLR1, HLA-E, IKBKG, SIRPB1, ARPC5, ADORA2A, KCNE3, KRT90P, GPX1,
UBL4A, VSIG2, TGFB1, LPAL2, PLEKHA8P1, TYW3, LILRA3, CYBB, MYZAP, GLA, TMEM50A, ARRB2, ADGRE2, CFP, RASA3, PROK2, GCA, GUCY1B1, BTK, SLA2, NEXN, NFAM1, FLI1, CEACAM3, LGALS9
